Aplasia of the semicircular canal
Homo sapiens, DisGeNET, all sources

UMLS: C4023385
Class: Anatomical Abnormality

Score 0.1 to 0.3 (16):
BRAF, KRAS, NRAS, PTPN11, RAF1, RASA2, RIT1, RRAS, SOS1, SOS2, SOX10, LZTR1, MRAS, HAAO, KAT6B, A2ML1
